# Threonine protease

Organism: Homo sapiens
Source: Human Protein Atlas

Genes (9):
- PRSS50 (serine protease 50)
- PSMB10 (proteasome 20S subunit beta 10)
- PSMB11 (proteasome subunit beta 11)
- PSMB5 (proteasome 20S subunit beta 5)
- PSMB6 (proteasome 20S subunit beta 6)
- PSMB7 (proteasome 20S subunit beta 7)
- PSMB8 (proteasome 20S subunit beta 8)
- PSMB9 (proteasome 20S subunit beta 9)
- TASP1 (taspase 1)
